# TG(20:3(5Z,8Z,11Z)/18:3(9Z,12Z,15Z)/22:5(4Z,7Z,10Z,13Z,16Z))

Organism: Homo sapiens
Source: Harmonizome dataset HMDB Metabolites of Enzymes
Set type: metabolite
Association: protein-metabolite associations by manual literature curation
Measurement: association by literature curation

Genes (34):
APOC3, CETP, MTTP, LIPG, CPT2, PNLIPRP2, CES1, APOB, MOGAT3, LPL, PNPLA3, LIPA, LIPE, PNLIPRP1, MOGAT2, MGLL, APOA5, DGAT2, PNLIP, CPT1A, MOGAT1, CEL, LIPF, DGAT1, APOE,
CD36, APOA4, APOA1, SLC27A1, PNPLA4, LIPC, P4HB, PLB1, CPT1B

Link: http://www.hmdb.ca/metabolites/HMDB51293
